Organism: Mus musculus
Source: miEAA, miRTarBase mature

microRNAs (1):
mmu-miR-124-3p

microRNA set: Itga3
